Carcinoma pancreatic
Homo sapiens, miEAA, MNDR precursor

microRNAs (4):
- hsa-mir-15a
- hsa-mir-16-1
- hsa-mir-21
- hsa-mir-29b-1
